Organism: Sus scrofa
Source: Gene Ontology annotations
Aspect: molecular function
Evidence codes: IBA biological aspect of ancestor; IEA electronic annotation

Genes annotated directly (3):
- TAS2R41: enables, IEA
- TAS2R10: enables, IEA
- TAS2R60: enables, IEA

Genes annotated directly: enables, IEA; IBA (12):
A0A5G2QX37, A0A5G2RA33, F1SSN1, LOC100154902, TAS2R1, TAS2R16, TAS2R3, TAS2R39, TAS2R4, TAS2R40, TAS2R7, TAS2R9

GO term: bitter taste receptor activity
Combining with soluble bitter compounds to initiate a change in cell activity. These receptors are responsible for the sense of bitter taste.
Identifier: GO:0033038
Parent terms: is a taste receptor activity
